ZNF160 (zinc finger protein 160)
Homo sapiens, ChEA3 tissue library, other lower GI

Content: genes co-expressed with the factor in samples of this tissue

Co-expressed genes (300):
DENND11, ZC3H11A, SPAG9, PCF11, OGT, BRAF, RGPD6, ZFP62, ZNF33B, ZNF189, MARCHF6, ALS2, IREB2, PUM2, NCOA2, UHRF2, NPEPPS, WDR11, NUP160, ARFGEF1, PPP4R3A, ERBIN, DOP1A, ZNF12, DHX15,
ARHGAP12, OGA, DYRK1A, ZC3H12C, RBL2, BRWD3, SF3B1, MAPK14, PGM3, TPP2, MKLN1, AGO4, RASA1, FBXW2, ITPRID2, ZNF655, SACM1L, NCKAP1, AFF1, WASHC4, SP1, ZBTB44, DMTF1, ZZZ3, AP1G1,
ZNF33A, CAPN7, USP24, PDS5A, FEM1B, KBTBD2, MTUS1, RNF19A, SLC35F5, UBE4A, MBTD1, TRAPPC11, CCNG2, ZNF207, SNX2, TMEM245, TBC1D9, RC3H2, RMND5A, TRAPPC8, USP33, STAG2, PPP1R21, SOS1, TARBP1,
SNX13, RAPH1, ZNF417, MED13, LATS1, RAPGEF2, UBR2, EIF4A2, KDM3A, ATXN7, RBM12B, NEU3, KLHL13, SLC30A1, SMAD4, ZNF700, WAPL, CDK13, RBM12, IBTK, SMCHD1, FAM135A, USP12, HBP1, ELP1,
WDR48, KDM7A, LEMD3, KLHL9, SNX14, COPB1, PPP6R3, ZNF587, DDI2, CAND1, RGL1, OCLN, C2CD5, PDP1, BIVM-ERCC5, RRAS2, PIK3C2A, DDX3X, AGFG1, PPP4R3B, TRPM7, ADD3, CD46, CSDE1, NUP133,
SUCO, EIF4B, SP3, CCDC50, MED23, PHF10, ATP2C1, MED14, BTBD1, DNAJC13, ARFGEF2, UBE3A, KANSL1L, MAP2K4, MON2, RLF, PJA2, RABEP1, ZBTB34, COG3, XPO4, DENND4A, SPAST, RELCH, PEX1,
NHLRC2, FUBP1, ZBTB1, TOMM70, PANK3, YME1L1, PAFAH1B1, TRIM2, ZNF224, HECTD1, RICTOR, VPS54, ZNF780B, FMNL2, DENND4C, ZSCAN29, STAG1, KIF5B, LTN1, TMEM168, PIK3C3, PDCD6IP, LRPPRC, CNOT6L, EPG5,
WWP1, LNPEP, ITCH, ZNF514, FOXJ3, OSBPL9, PCMTD2, HEATR5B, NR2C2, FAM111A, KLF3, HIPK1, POLR2B, SPG11, FBXL3, DDX17, HNRNPU, UBA6, ARL5B, NRAS, AQR, DDHD2, PRR14L, ROCK2, MAP4K3,
TBL1XR1, YTHDC2, CHD1, MORC3, ICE1, ZNF638, UBXN7, AVL9, MARCHF7, CEP95, ARHGAP5, SCYL2, DMXL1, GPBP1, CDK17, OPA1, RASA2, CANX, ZNF24, SAMD5, CAPRIN1, TRIM44, ETNK1, MATR3, SLK,
GTF2I, MED13L, EML4, HERC2P9, RANBP2, HS2ST1, SERINC1, BMP2K, AKAP11, NUFIP2, CACUL1, WDR26, WTAP, ATF7IP, FAN1, EPC2, ERLIN2, ABCB10, SESN1, CPD, SENP6, WAC, PDE7A, AGPS, EIF3E,
PHKB, LAMTOR3, VCPIP1, BRWD1, KLHL12, PPIP5K2, HYCC1, ASAH1, PCNX1, LMBRD2, MFN1, UBR1, UBR5, RCOR3, SLC35D1, IPO8, CEPT1, NCBP1, ZNF75D, SKIL, HP1BP3, ZDHHC21, MAP3K2, ZNF28, FHIP2A,
VAPA, TENT2, NADK2, APAF1, TNKS2, FNBP1L, PIK3CA, ATP11B, RAP2A, CCNT2, UBR3, CEP120, ZNF644, TOPBP1, CLCN5, USPL1, ZMYM2, PHC3, MYSM1, TASOR, MLLT10, OTUD3, SLC35A5, TM9SF2, UBA5
